Organism: Homo sapiens
Source: ChEA3 tissue library, endocrine glands
Content: genes co-expressed with the factor in samples of this tissue

Co-expressed genes (300):
TMSB4XP6 KRT8P14 MEGF11 LRP4 MTCL2 PSAPL1 KRT222 ATP5MKP1 AC008132.14 GRIK3 RP11-688H10.1 NDUFB10P2 AE000661.36 NANOGP4 RP3-363L9.1 AC142525.1 BARX1 CLPSL1 KRT8P26 NBAS OR7E13P EGFEM1P CCT4P2 RP11-553D4.2 RHOT1P1
RBMX2P2 LDLRAD4 IKZF2 CA12 AC136896.2 OR7E2P NAV2 SORCS2 PDZRN4 SLIT1 AL136097.1 LINC00328-2P TRAV33 ATP11A TRPC5 CYSLTR2 RP11-93M12.1 ESR1 AC026348.1 ARHGEF38 CGNL1 RP11-335E14.1 HEG1 PCDHGB9P LAMP3
DDX3P1 CCND1 RP11-647O20.1 ZNF652P1 RP11-1070B7.1 STK32A LHX2 RP11-231N9.1 SIPA1L2 ATP6V0E1P1 ZNF486 TLDC2 RP5-1173P7.1 ADCYAP1R1 RP11-530N7.2 RP11-745A24.1 SKIL RP11-44N17.2 RP11-113K21.1 OR52B6 KIAA1217 PKNOX2 AP000769.1 CFAP44 TRAV37
OCLN RP5-1100E15.4 KCNQ5 RP11-550A18.1 RP11-117N2.2 MTMR7 TMEM108 ATF7IP PARP14 PLCG2 IGSF1 PPEF2 MIPOL1 PCDH7 ZNF860 TMEM178B ZFHX3 ANKRD20A11P DUOX2 REL SAMD4A ST6GALNAC3 AFF1 RP11-351O1.3 ETV1
UNC5D RP11-111E14.2 RP5-979D14.1 TANC1 WEE1 RPAP2 DHRS3 GPRC5D RP11-2A1.1 RP11-1070B7.3 EPHA4 BAZ2B MIA2 RP11-536C10.3 AC009060.1 RP11-384L8.2 RBPJP5 HDAC1P2 GCSAM KIAA1328 PER3 DGKD VN1R78P TNIK SPDYE16
SLC39A10 ANKRD20A5P RP11-757O6.6 ENDOU LETM1P2 FAM204CP RP11-496D1.2 PRDM1 IQCN ITPR2 HAPLN1 GJA4 FAM241A MTND5P5 RP11-311B14.1 PLXNA4 CHST2 KMT2A ZNF354B RP11-201O14.2 HIPK1 KCTD9P5 SSX13P RP13-266I11.1 PCDHGA11
DOCK11 SNX18P13 MTCYBP3 SLC7A2 LONRF2 SSBP2 ZHX2 CTD-2293H3.3 GTF3C1 RP11-927P21.7 HS6ST2 FLRT1 FHIP1A RP1-179N16.3 RAC1P7 SOBP SOSTDC1 CTAGE8 FBXL2 NELL2 OMG CYP4F35P AC002400.1 BNIP3P16 CHMP4BP1
ORAI2 CTD-2017C7.3 HIVEP1 AC004006.2 APP PIEZO2 AL596220.1 BLOC1S6 RP11-47I22.4 RP11-255H23.2 SPTLC3 UNC5C PCDHGB7 PRDM2 POLR3DP1 RPEP3 MAML2 ST3GAL5 LRP2BP OGT TLE3 RP11-629O1.3 ZNF728 RP11-248J23.7 ZNF91
SP4 IFNE ZNF965P ARHGAP19-SLIT1 RNF19B OLFM5P OR52H1 LRBA DDX3P2 CRYBG1 OFD1P17 IQUB RP11-508N12.3 CCNJP2 RP11-16E23.4 NPHP4 ERRFI1 ATXN1 MCCD1 AC011242.5 CHN2 DOCK3 RP11-31K23.1 RP11-252I14.2 BICD1
RNF24 FAM197Y4 FBN3 CHST11 DSP MDM2 DIAPH2 SPATA31G1 PEAK1 NOPCHAP1 RP11-749H20.3 GPR75 MACF1 OR52B5P LL0XNC01-131B10.2 GREB1L XPR1 FRK ASTN2 RP3-341D10.1 RP11-1070B7.2 DDX53 RP11-511H9.3 ECM1 RP11-665C16.1
HMGB3P4 CDHR5 SNX25 RP11-183E9.2 AP002962.1 ADAMTSL4 RP11-73M18.11 FAM20A PGM5P2 HNRNPA1P76 AC073410.1 BRWD3 MED13 TRIM33 RP11-346C16.1 AC008072.1 TCF20 ZNF782 CNMD RP3-342P20.2 LCOR MITF ODF2L MAB21L3 LCA5
ITPRIP RP11-162O14.1 RP11-162O14.2 SMG1P3 RHOU MKRN5P UHRF2P1 KDM4C NAV1 SEMA4A RP11-753B7.2 DUSP4 BMS1P13 RP11-483E23.2 BNC2 PPIAP26 TMPPE SPEN ACER2 NEDD4 PCDHGA2 TIAM1 DDHD1 RP11-631M6.3 AC010240.2

Transcription factor: SKOR2 (SKI family transcriptional corepressor 2)
